# ANKK1 (ankyrin repeat and kinase domain containing 1)

Organism: Homo sapiens
Source: KEA3, ARCHS4.coexp library
Content: genes co-expressed with the kinase across public RNA-seq samples

Co-expressed genes (300):
ABHD1, ACOXL, ACTG1P9, ADGRD2, ADH7, AGBL2, AK7, AK9, ALDH3B1, AMD1P4, ANKRD66, ANKUB1, AP4S1, ARMC3, ASB18, ASPA, ATP1A4, BCAS4, BNIP3P28, BOD1P1, BPIFB1, C5AR2, CA5A, CABP4, CAPS,
CAPSL, CARD14, CATIP, CATSPERB, CATSPERG, CCDC146, CCDC162P, CCDC17, CCDC170, CCDC190, CCDC200, CCDC30, CCDC33, CCDC40, CCDC57, CCDC60, CCDC78, CCL28, CD164L2, CDHR3, CDHR4, CEACAM22P, CFAP100, CFAP126, CFAP157,
CFAP221, CFAP263, CFAP43, CFAP45, CFAP46, CFAP52, CFAP57, CFAP65, CFAP70, CFAP73, CFAP74, CFAP91, CFAP92, CHST6, CHST9, CIBAR2, CIMAP3, CIMIP2B, CLXN, CROCC, CROCC2, CYCSP26, CYP20A1, CYP27C1, CYP2B7P,
CYP2F1, CYP3A43, CYP4B1, DCDC1, DCDC2B, DLEC1, DMC1, DNAAF1, DNAAF6, DNAH10, DNAH2, DNAH3, DNAH9, DNAI1, DNAI2, DNAI4, DNAJB13, DNAL1, DRC1, DRC12, DRC3, DRC7, DRC8, DUOX1, DYNLRB2,
DZANK1, ECT2L, EFCAB12, EFCAB3, EFHC1, ELOCP33, EPPIN, ERN2, F2RL3, FAM153CP, FAM216B, FAM221A, FAM227A, FAM81B, FANK1, FBXW10, FER1L5, FHAD1, FHIP2B, FOXJ1, FOXL2NB, FUT2, GAS2L2, GGT6, GIPR,
GLB1L, GLIPR1L2, GOLGA2P10, GTF2IRD2, GUSBP2, GYG2P1, HCAR1, HES2, HINFP, HRH4, IFT172, IFT22, INGX, INSL6, IZUMO2, KCP, KCTD19, KIAA2012, KIF6, KIR3DX1, LDLRAD1, LHFPL5, LINC02210, LRRC10B, LRRC23,
LRRC43, LRRC46, LRRC56, LRRC71, LRRC74B, LRTOMT, MAPK15, MDH1B, MDS2, MOGAT3, MORN3, MPV17L, MRPS17P1, MS4A8, MTCO1P25, MTND4P30, MYCBPAP, NDUFB10P1, NEK5, NOTO, NPFFR1, NPHP1, NR1I3, NSRP1P1, NUGGC,
NWD1, ODAD1, ODAD3, OLA1P3, OPRD1, OR7D2, OR9A2, PAAF1, PCBD2, PCDHGA6, PCDHGA8, PDCD6IPP2, PDLIM1P2, PDZD7, PINLYP, PKD1L2, PLA2G4C, PLCD4, PLEKHG7, PLEKHS1, POLN, PPIL6, PPP5D1P, PRR19, PRR29,
PRSS27, PRSS40A, RAB36, RABL2A, RABL2B, RBM22P2, RDH13, RHBG, RILPL1, RNF222, ROPN1L, RP1L1, RPS6P20, RSPH1, RSPH10B, RSPH10B2, RSPH3, RSPH4A, SAXO2, SCGB1A1, SEC14L3, SEC14L6, SERPINB11, SH2D3A, SLC14A2,
SLC44A4, SLC52A1, SLC60A2, SMIM31, SNTN, SNX15, SNX29P2, SPAG17, SPAG6, SPATA17, SPATA6L, SPEF1, SPEF2, SPIRE2, SPRED3, STMND1, STOML3, STPG1, TCF23, TCTN2, TEKT1, TEKT2, TEKT4, TIPE1, TLCD2,
TMC4, TMEM190, TMEM213, TMEM231, TMEM266, TMEM78, TOGARAM2, TPPP3, TPTE2P2, TPTE2P6, TRIM73, TSLIG3C, TSPAN1, TSPAN10, TSPAN19, TTLL10, TTLL9, TUBA4B, UBXN10, USHBP1, VN2R19P, VWA3A, VWA3B, VWA7, WDR38,
WDR73, WFDC2, WNT9B, ZBTB3, ZBTB8B, ZMYND10, ZNF157, ZNF382, ZNF385C, ZNF396, ZNF440, ZNF497, ZNF527, ZNF556, ZNF665, ZNF674, ZNF713, ZNF716, ZNF726, ZNF774, ZNF785, ZNF793, ZNF835, ZNF843, ZNF99
